segmental plate
Danio rerio, FishEnrichr library Anatomy GeneRIF

Set type: genes linked to the term through PubMed papers that mention both

Genes (14):
- 192346
- akap12b (A-kinase anchoring protein 12b)
- appa (amyloid beta precursor protein a)
- appb (amyloid beta precursor protein b)
- ccdc80 (coiled-coil domain containing 80)
- dyrk2 (dual specificity tyrosine phosphorylation regulated kinase 2)
- fzd7b (frizzled class receptor 7b)
- hapln1a (hyaluronan and proteoglycan link protein 1a)
- lbx2 (ladybird homeobox 2)
- msgn1 (mesogenin 1)
- prdm1a (PR domain containing 1a, with ZNF domain)
- scube3 (signal peptide, CUB domain, EGF-like 3)
- shha (sonic hedgehog signaling molecule a)
- sox6 (SRY-box transcription factor 6)
